# hypothyroidism due to TSH receptor mutations

Organism: Homo sapiens
Source: GenCC gene-disease validity submissions

Genes (1):
- TSHR (thyroid stimulating hormone receptor): strong (autosomal recessive, Labcorp Genetics (formerly Invitae)) PMID:8170469 PMID:8954020; supportive (autosomal dominant, Orphanet) PMID:19158199 PMID:20537182; definitive (autosomal recessive, G2P) PMID:7528344 PMID:8954020; strong (autosomal recessive, PanelApp Australia) PMID:7800007 PMID:7920658

Identifier: MONDO:0010142
